Gene list: regulation of R7 cell differentiation (GO:0045676)
Species: Drosophila melanogaster
Database: FlyEnrichr library GO Biological Process GeneRIF Predicted zscore
Set type: genes predicted for the term from their co-expression with genes already linked to it

Genes (51):
- 18w (18 wheeler)
- bowl (brother of odd with entrails limited)
- Cad99C (Cadherin 99C)
- CBP (sarcoplasmic calcium-binding protein)
- Cep135 (Centrosomal protein 135kDa)
- Chro (Chromator)
- ci (cubitus interruptus)
- CtBP (C-terminal Binding Protein)
- Dlish (Dachs ligand with SH3s)
- drl (derailed)
- ds (dachsous)
- ec (echinus)
- ed (echinoid)
- en (engrailed)
- esn (espinas)
- Fas3 (Fasciclin 3)
- fj (four-jointed)
- ft (fat)
- fz (frizzled)
- fz2 (frizzled 2)
- Gli (Gliotactin)
- grh (grainy head)
- gukh (GUK-holder)
- hbs (hibris)
- heph (hephaestus)
- hh (hedgehog)
- ihog (interference hedgehog)
- Inx2 (Innexin 2)
- Inx3 (Innexin 3)
- jing (jing)
- kkv (krotzkopf verkehrt)
- Lam (Lamin)
- mth (methuselah)
- N (Notch)
- nkd (naked cuticle)
- Nrx-IV (Neurexin IV)
- ogre (optic ganglion reduced)
- pon (partner of numb)
- Psi (P-element somatic inhibitor)
- pzg (putzig)
- robo2 (roundabout 2)
- rump (rumpelstiltskin)
- Ser (Serrate)
- shg (shotgun)
- sinu (sinuous)
- tkv (thickveins)
- Tollo (tollo)
- trn (tartan)
- uif (uninflatable)
- wg (wingless)
- Wnt5 (Wnt oncogene analog 5)
